Gene set: Curly hair (finding)
Species: Homo sapiens
Database: Enrichr library DisGeNET
Set type: genes associated with a disease
Resource: https://www.disgenet.org

Genes (16):
- KRAS (KRas proto-oncogene, GTPase)
- SOS2 (SOS Ras/Rho guanine nucleotide exchange factor 2)
- MAP2K1 (mitogen-activated protein kinase kinase 1)
- RIT1 (Ras like without CAAX 1)
- SKIC3 (SKI3 subunit of superkiller complex)
- MTOR (mechanistic target of rapamycin kinase)
- BRAF (B-Raf proto-oncogene, serine/threonine kinase)
- RAF1 (Raf-1 proto-oncogene, serine/threonine kinase)
- KRT25 (keratin 25)
- HRAS (HRas proto-oncogene, GTPase)
- CERT1 (ceramide transporter 1)
- NRAS (NRAS proto-oncogene, GTPase)
- GAN (gigaxonin)
- SOS1 (SOS Ras/Rac guanine nucleotide exchange factor 1)
- JUP (junction plakoglobin)
- GJA1 (gap junction protein alpha 1)
